# Sunitinib BOSS

Organism: Homo sapiens
Source: Enrichr library DSigDB
Set type: genes related to a drug: targets, kinase assay hits, perturbation signatures and literature links
Resource: http://tanlab.ucdenver.edu/DSigDB/DSigDBv1.0/

Genes (93):
- STAT3 (signal transducer and activator of transcription 3)
- SMUG1 (single-strand-selective monofunctional uracil-DNA glycosylase 1)
- FLT4 (fms related receptor tyrosine kinase 4)
- IL2 (interleukin 2)
- RASGRF1 (Ras protein specific guanine nucleotide releasing factor 1)
- KIT (KIT proto-oncogene, receptor tyrosine kinase)
- KDR (kinase insert domain receptor)
- MAP3K5 (mitogen-activated protein kinase kinase kinase 5)
- CD4 (CD4 molecule)
- IL3 (interleukin 3)
- IFNA17 (interferon alpha 17)
- NOS3 (nitric oxide synthase 3)
- EPHB2 (EPH receptor B2)
- PLXNA3 (plexin A3)
- CXCL12 (C-X-C motif chemokine ligand 12)
- TEK (TEK receptor tyrosine kinase)
- PPARG (peroxisome proliferator activated receptor gamma)
- IFT46 (intraflagellar transport 46)
- STK17A (serine/threonine kinase 17a)
- COG3 (component of oligomeric golgi complex 3)
- PHKG1 (phosphorylase kinase catalytic subunit gamma 1)
- STK16 (serine/threonine kinase 16)
- ZHX2 (zinc fingers and homeoboxes 2)
- THM (thymoma)
- MAPK3 (mitogen-activated protein kinase 3)
- ABCA1 (ATP binding cassette subfamily A member 1)
- OPTN (optineurin)
- XRCC1 (X-ray repair cross complementing 1)
- AURKB (aurora kinase B)
- ELF3 (E74 like ETS transcription factor 3)
- HIF1A (hypoxia inducible factor 1 subunit alpha)
- VEGFA (vascular endothelial growth factor A)
- PHETA1 (PH domain containing endocytic trafficking adaptor 1)
- CYP2C8 (cytochrome P450 family 2 subfamily C member 8)
- TFE3 (transcription factor binding to IGHM enhancer 3)
- MET (MET proto-oncogene, receptor tyrosine kinase)
- PHKG2 (phosphorylase kinase catalytic subunit gamma 2)
- BCL2 (BCL2 apoptosis regulator)
- YES1 (YES proto-oncogene 1, Src family tyrosine kinase)
- EGFR (epidermal growth factor receptor)
- TP53 (tumor protein p53)
- FLT3 (fms related receptor tyrosine kinase 3)
- MTOR (mechanistic target of rapamycin kinase)
- SLC25A20 (solute carrier family 25 member 20)
- INS (insulin)
- HLP (hyperkeratosis lenticularis perstans)
- TSPAN1 (tetraspanin 1)
- CSF2 (colony stimulating factor 2)
- PAK5 (p21 (RAC1) activated kinase 5)
- ALB (albumin)
- HBA1 (hemoglobin subunit alpha 1)
- SETD2 (SET domain containing 2, histone lysine methyltransferase)
- PDGFRB (platelet derived growth factor receptor beta)
- OXSM (3-oxoacyl-ACP synthase, mitochondrial)
- F9 (coagulation factor IX)
- ATP8A2 (ATPase phospholipid transporting 8A2)
- BMP2K (BMP2 inducible kinase)
- CDT1 (chromatin licensing and DNA replication factor 1)
- ERBB2 (erb-b2 receptor tyrosine kinase 2)
- PDGFRA (platelet derived growth factor receptor alpha)
- CASP3 (caspase 3)
- TPM3 (tropomyosin 3)
- IL6 (interleukin 6)
- APOBEC3B (apolipoprotein B mRNA editing enzyme catalytic subunit 3B)
- EGF (epidermal growth factor)
- TSC1 (TSC complex subunit 1)
- FGF13 (fibroblast growth factor 13)
- AXL (AXL receptor tyrosine kinase)
- GCK (glucokinase)
- FLT1 (fms related receptor tyrosine kinase 1)
- CD34 (CD34 molecule)
- PR@
- CSNK1G2 (casein kinase 1 gamma 2)
- IFNA1 (interferon alpha 1)
- ALK (ALK receptor tyrosine kinase)
- PTEN (phosphatase and tensin homolog)
- CYGB (cytoglobin)
- SCARNA5 (small Cajal body-specific RNA 5)
- HRAS (HRas proto-oncogene, GTPase)
- ABCG2 (ATP binding cassette subfamily G member 2 (JR blood group))
- VEGFC (vascular endothelial growth factor C)
- TM7SF2 (transmembrane 7 superfamily member 2)
- CYREN (cell cycle regulator of NHEJ)
- PRDX2 (peroxiredoxin 2)
- SST (somatostatin)
- HBB (hemoglobin subunit beta)
- LDHA (lactate dehydrogenase A)
- TG (thyroglobulin)
- VWF (von Willebrand factor)
- CSF1R (colony stimulating factor 1 receptor)
- MMP9 (matrix metallopeptidase 9)
- DDR2 (discoidin domain receptor tyrosine kinase 2)
- SLK (STE20 like kinase)
